GO term: D-type glycerophospholipase activity
Species: Macaca mulatta
Database: Gene Ontology annotations
Description: A glycerophospholipase activity that cleaves the second phosphodiester bond between the phosphate and phospholipid, releasing a phosphatidic acid.
Identifier: GO:0004630
Synonyms: D-type phospholipase activity; phospholipase D activity
Parent terms: is a glycerophospholipase activity; is a phosphoric diester hydrolase activity
Child terms with annotated genes: GPI anchor phospholipase D activity (1); cardiolipin phospholipase D activity (1); N-acylphosphatidylethanolamine-specific phospholipase D activity (1)
Aspect: molecular function
Evidence codes: IBA biological aspect of ancestor; IEA electronic annotation

Genes annotated directly (5):
- ENPP2 (ectonucleotide pyrophosphatase/phosphodiesterase 2): enables, IEA
- GPLD1 (glycosylphosphatidylinositol specific phospholipase D1): enables, IEA
- PLD1 (phospholipase D1): enables, IBA; IEA
- PLD2 (phospholipase D2): enables, IBA; IEA
- PLD6 (phospholipase D family member 6): enables, IEA

Further genes annotated to more specific terms (1):
- NAPEPLD (N-acyl phosphatidylethanolamine phospholipase D)
